Organism: Homo sapiens
Source: Harmonizome dataset GeneRIF Biological Term Annotations
Set type: biological term
Association: gene-biological term associations from literature-supported statements describing functions of genes
Measurement: association by literature curation

Genes (8):
CMTM2, CMTM6, CMTM3, CMTM4, CMTM5, CMTM8, CMTM7, CMTM1

Set: scy
